Organism: Homo sapiens
Source: DGIdb

Targets (5):
- ADRA1B (adrenoceptor alpha 1B): TEND, TTD, TdgClinicalTrial
- ADRA1A (adrenoceptor alpha 1A): TEND, TdgClinicalTrial
- AR (androgen receptor): DTC
- DRD1 (dopamine receptor D1): inhibitor; GuideToPharmacology
- ADRA1D (adrenoceptor alpha 1D): TEND, TdgClinicalTrial

Compound: PERICIAZINE
